KMT2A (lysine methyltransferase 2A)
Homo sapiens, ChEA3 tissue library, fibroblast

Content: genes co-expressed with the factor in samples of this tissue

Co-expressed genes (300):
ANKRD17, DICER1, PRRC2C, TAOK1, ZNF609, KMT2C, MED13, BIRC6, WDFY3, PHF3, ASH1L, UBR5, MGA, ALMS1, UTRN, APC, BOD1L1, RALGAPA1, AFF4, NF1, EP300, BRAF, SBF2, UBR4, BPTF,
DST, ZBTB37, KIAA1328, CLASP1, SMG1, CEP350, HERC1, NSD1, WAC, BLTP1, HECTD4, TBC1D8B, MACF1, CLASP2, ZDBF2, BLOC1S6, TET2, ZC3H6, RANBP2, CHD8, KIF1B, MYCBP2, TCF20, HELZ, HIVEP2,
CHD2, MIPOL1, RALGAPB, CELF1, CEP85L, FAT3, SPTBN1, MYT1L, PCM1, SECISBP2L, TMEM45A, DDX17, SCAF8, KIDINS220, SETD5, GIGYF2, KIF5C, XPR1, LRBA, TPR, KPNA5, CCDC88A, KDM5B, CDR1, CSRNP3,
HUWE1, MYSM1, NBEA, KIF21A, SYNE1, NSD3, LMTK2, PPP1R12B, GPRIN3, NLK, FOXK1, PUM1, MATR3, RLF, RFX7, NOPCHAP1, OGA, NCOA1, AC012078.2, ROBO1, ZNF776, PPM1L, SPG11, PEG10, VPS13D,
ATF7IP, BCL2L1, DUSP8, ASXL2, LRIG2, SMCR8, NEDD4, CHD6, BDP1, CAMK4, DDX6, GOLGB1, TTBK1, GATAD2B, ARHGAP32, EIF4G3, SETD2, R3HDM2P1, PEAK1, SEPTIN3, ARFGEF1, PRR14L, PCDHAC1, AKAP11, ATXN7,
CDK12, FRK, HSPA4L, MTOR, PIK3R1, ARHGEF12, MIA3, YTHDC1, GRM5, SMG1P1, TNKS, WNK1, RSF1, AVL9, DCLK1, RUFY3, RRAGD, RPAP2, IGF1, DYNC1H1, PPP1R13B, NFAT5, SFPQ, TNRC6B, SF3B1,
NCOR1, FEM1B, AP000769.1, USP32, BRD2, POGZ, MORC4, UBN2, ZNF91, RORA, RBM33, DOCK3, GTPBP1, JMJD1C, FAM241A, NMNAT2, ANKHD1, KRTAP5-2, AKAP9, TMOD2, CRY2, NRSN1, LNPEP, RLIM, NCAM2,
HIVEP1, RGPD8, POU2F1, RBBP6, RP3-403A15.5, GABRB2, SOCS7, TRIM33, ZNF532, CHD9, MTRNR2L10, RGPD5, RARB, KIF1A, CCNL2P1, REV3L, VPS13C, RBM25, NUFIP2, TNRC6A, CEP170, LCOR, SCAMP5, SPEN, ADGRL1,
REL, ASTN2, FTO, DUSP26, HECTD1, PCNX1, LATS1, BAZ2B, AP1G1, TLK2, AGO2, MBD5, FBXW7, RC3H2, MED13L, SNAP25, MGAT4C, PCLO, TJP1, CNTN1, INTU, FBXL21P, RIMBP2, PBX1, ERC1,
ZNF264, FRYL, FNBP4, SRGAP3, GRK3, BTAF1, ZNF292, GOLGA4, ADAM22, RABEP1, DYRK1A, TET3, ITPR1, SNAP91, CLTC, ABI2, GPATCH2L, ADGRB3, FAT1, ATP8A1, MYEF2, ITPR2, NAV1, SOD2, BRWD1,
HOMER1, CPEB4, DGKH, ITSN1, CFLAR, RSRC2, AFF1, SLC23A2, SYP, ZZEF1, COL25A1, PRKDC, TNIK, ADAMTSL3, CDK13, ADCY1, AGO3, STRN, RBM15, MTRNR2L1, CNOT1, NKTR, SFT2D2, ZNF746, ARID1A,
SFSWAP, CYFIP2, CBL, RBM26, PTPN4, MTCL3, HLF, MYO5A, ZNF445, ATP9B, PDE4DIP, PHC3, NCOA3, DYRK2, SYNE2, NUP214, SYT1, NR2C2, PCSK1N, EIF3A, GSK3B, SPTAN1, SLC38A1, TRIM56, PANK3
